# (R,S)-4-hydroxy-2-oxoglutarate aldolase activity

Organism: Rattus norvegicus
Source: Gene Ontology annotations
Aspect: molecular function
Evidence codes: IEA electronic annotation; ISO sequence orthology

Catalysis of the reaction: 4-hydroxy-2-oxoglutarate = pyruvate + glyoxylate. Can act on both the (4R) and the (4S) enantiomers of 4-hydroxy-2-oxoglutarate.

Genes annotated directly (1):
- Hoga1 (4-hydroxy-2-oxoglutarate aldolase 1): enables, IEA; ISO

Identifier: GO:0008700
Synonyms: 2-keto-4-hydroxyglutarate aldolase activity
Parent terms: is a oxo-acid-lyase activity
